NEURODEVELOPMENTAL DISORDER WITH CHARACTERISTIC FACIAL AND ECTODERMAL FEATURES AND TETRAPARESIS 1
Homo sapiens, Rat Genome Database disease ontology annotations

This disease is an autosomal recessive disorder characterized by profound neurodevelopmental impairment, microcephaly, pathognomonic craniofacial features, ectodermal defects, and tetraparesis.

Identifier: DOID:9008751
Synonyms: NEDFET1
Parent terms: is a Neurodevelopmental Disorders
Evidence codes: IAGP association of genotype and phenotype

Genes annotated directly (1):
- GTPBP1 (GTP binding protein 1): IAGP from ClinVar; IAGP from OMIM; IAGP from ClinVar PMID:25741868
